StemCell_Cao06_27genes
Homo sapiens, GeneSigDB

Table S2. Genes which are up-regulated in macrophages but not in DCs during monocyte differentiation Twenty-eight genes were identified from the microarray experiments which are preferentially up-regulated when monocytes differentiate into macrophages but not DCs. The identities of these genes are identified by accession numbers. Each expression value was an average of three experiments except for those few values specified with ‘*’ which were averaged from two experiments. EST  expressed sequence tag.

Tissue: Stem Cell
Study organism: Human
Platform: Custom cDNA Array
Source paper: PMID 16368891, TableS21

Genes (23):
- USP47 (ubiquitin specific peptidase 47)
- CTSK (cathepsin K)
- ACP5 (acid phosphatase 5, tartrate resistant)
- LGALS3 (galectin 3)
- CEP164 (centrosomal protein 164)
- ERLIN2 (ER lipid raft associated 2)
- APOC1 (apolipoprotein C1)
- PLD3 (phospholipase D family member 3)
- BCL2A1 (BCL2 related protein A1)
- ITGAX (integrin subunit alpha X)
- METTL9 (methyltransferase 9, His-X-His N1(pi)-histidine)
- C2 (complement C2)
- TRAM2 (translocation associated membrane protein 2)
- FHL3 (four and a half LIM domains 3)
- LHFPL2 (LHFPL tetraspan subfamily member 2)
- DSG2 (desmoglein 2)
- TNFSF13B (TNF superfamily member 13b)
- NCF2 (neutrophil cytosolic factor 2)
- CHI3L1 (chitinase 3 like 1)
- ATP6V0B (ATPase H+ transporting V0 subunit b)
- LILRA2 (leukocyte immunoglobulin like receptor A2)
- CTSD (cathepsin D)
- WDSUB1 (WD repeat, sterile alpha motif and U-box domain containing 1)
